VB2
Caenorhabditis elegans, Alliance of Genome Resources curated wild-type expression

Ventral cord motor neuron, innervates ventral body muscles

Identifier: WBbt:0004641
Parent terms: is a VB neuron; is a retrovesicular ganglion neuron

Genes expressed here (33):
- ace-2 (Carboxylic ester hydrolase): (Nematoda Life Stage, in situ reporter) PMID:26705699
- acr-2 (Acetylcholine receptor subunit beta-type acr-2): (Nematoda Life Stage, in situ reporter) PMID:33378642
- acr-5 (Acetylcholine receptor subunit alpha-type acr-5): (Nematoda Life Stage, in situ reporter) PMID:33378642
- bnc-1 (Basonuclin zinc finger protein homolog): (adult Ce, expression assay) PMID:28677525; (larva Ce, expression assay) PMID:28677525
- ceh-100 (Homeobox domain-containing protein): (L4 larva Ce, expression assay) PMID:32814896
- ceh-12 (Homeobox domain-containing protein;Homeobox protein ceh-12): (L4 larva Ce, in situ reporter) PMID:32814896; (Nematoda Life Stage, in situ reporter) PMID:17289921
- ceh-18 (Homeobox protein ceh-18;POU domain protein): (L4 larva Ce, in situ reporter) PMID:32814896
- ceh-20 (Homeobox protein ceh-20): (L4 larva Ce, expression assay) PMID:32814896
- ceh-21 (Homeobox protein ceh-21): (L4 larva Ce, in situ reporter) PMID:32814896
- ceh-30 (Homeobox protein ceh-30): (L4 larva Ce, in situ reporter) PMID:32814896
- ceh-38 (Homeobox protein ceh-38;One cut domain family member): (L4 larva Ce, in situ reporter) PMID:32814896
- ceh-39 (Homeobox protein ceh-39): (L4 larva Ce, in situ reporter) PMID:32814896
- ceh-41 (Homeobox domain-containing protein): (L4 larva Ce, in situ reporter) PMID:32814896
- ceh-44 (Homeobox protein cut-like ceh-44): (L4 larva Ce, expression assay) PMID:32814896
- ceh-48 (One cut domain family member): (L4 larva Ce, in situ reporter) PMID:32814896
- ceh-58 (Homeobox domain-containing protein): (L4 larva Ce, expression assay) PMID:32814896
- ceh-74 (Homeobox domain-containing protein): (L4 larva Ce, in situ reporter) PMID:32814896
- ceh-82 (Homeobox domain-containing protein): (L4 larva Ce, in situ reporter) PMID:32814896
- ceh-88 (Homeobox domain-containing protein): (L4 larva Ce, in situ reporter) PMID:32814896
- ceh-89 (Homeodomain-only protein): (L4 larva Ce, expression assay) PMID:32814896
- cho-1 (High-affinity choline transporter 1): (Nematoda Life Stage, in situ reporter) PMID:26705699
- dbl-1 (Protein dbl-1): (Nematoda Life Stage, in situ reporter) PMID:9847238
- del-1 (Amiloride-sensitive sodium channel subunit alpha;Degenerin del-1): (adult Ce, in situ reporter) PMID:28677525; (L3 larva Ce, in situ reporter) PMID:28677525; 3 more
- exc-7 (RRM domain-containing protein): (newly molted young adult hermaphrodite Ce, expression assay) PMID:32550450
- flp-3 (TPLGTMRF-amide): (dauer larva Ce, in situ reporter) PMID:33378642
- lin-41 (Protein lin-41): (Nematoda Life Stage, expression assay) PMID:35622497
- mab-5 (Homeobox protein mab-5): (L4 larva Ce, in situ reporter) PMID:32814896
- nsy-7 (Transcription factor nsy-7): (L4 larva Ce, in situ reporter) PMID:32814896
- pag-3 (Zinc finger protein GFI1 homolog pag-3): (Nematoda Life Stage, in situ reporter) PMID:9169852
- unc-17 (Vesicular acetylcholine transporter unc-17): (Nematoda Life Stage, in situ reporter) PMID:26705699
- unc-62 (Homeobox protein unc-62): (L4 larva Ce, in situ reporter) PMID:32814896
- vab-3 (Paired box protein 6 homolog): (L4 larva Ce, in situ reporter) PMID:32814896
- zfh-2 (Zinc Finger and Homeobox;Zinc finger homeobox protein 4;Zinc finger protein): (L4 larva Ce, expression assay) PMID:32814896
